ZBTB14 (zinc finger and BTB domain containing 14) (part 2 of 4)
Homo sapiens, GTRD 20.06

Method: at least one ChIP-seq meta-cluster of the factor in the promoter, -1000 to +100 bp from the transcription start site

Bound genes, continued:
EME2, EMG1, EMG1-1, EMID1, EMILIN2, EMILIN3, EML1, EML3, EML4, EML5, EML6, EMP2, EN2, EN2-DT, ENAH, ENC1, ENDOD1, ENDOV, ENGASE, ENHO, ENKD1, ENKUR, ENO1, ENO1-AS1, ENO2,
ENO3, ENOPH1, ENOSF1, ENOX1, ENPP1, ENPP4, ENPP5, ENSG00000063587, ENSG00000100101, ENSG00000112541, ENSG00000115239, ENSG00000124224, ENSG00000130703, ENSG00000137843, ENSG00000139323, ENSG00000141858, ENSG00000141979, ENSG00000144455, ENSG00000144785, ENSG00000145391, ENSG00000145979, ENSG00000148362, ENSG00000149557, ENSG00000151067, ENSG00000151327,
ENSG00000156273, ENSG00000158169, ENSG00000158747, ENSG00000159216, ENSG00000159239, ENSG00000159712, ENSG00000163602, ENSG00000164053, ENSG00000164616, ENSG00000167807, ENSG00000168852, ENSG00000169084, ENSG00000169093, ENSG00000170919, ENSG00000171570, ENSG00000172014, ENSG00000176124, ENSG00000176700, ENSG00000177822, ENSG00000178882, ENSG00000180071, ENSG00000181222, ENSG00000182057, ENSG00000182621, ENSG00000186184,
ENSG00000186301, ENSG00000186448, ENSG00000188002, ENSG00000188223, ENSG00000196096, ENSG00000196295, ENSG00000196741, ENSG00000197536, ENSG00000197912, ENSG00000197943, ENSG00000198948, ENSG00000203321, ENSG00000203497, ENSG00000203706, ENSG00000203709, ENSG00000203761, ENSG00000204055, ENSG00000204060, ENSG00000204685, ENSG00000204860, ENSG00000205534, ENSG00000206417, ENSG00000213160, ENSG00000213888, ENSG00000214077,
ENSG00000214559, ENSG00000214796, ENSG00000214826, ENSG00000215158, ENSG00000215464, ENSG00000215878, ENSG00000217801, ENSG00000218586, ENSG00000220804, ENSG00000221990, ENSG00000223473, ENSG00000223475, ENSG00000223478, ENSG00000223612, ENSG00000223635, ENSG00000223653, ENSG00000223734, ENSG00000223745, ENSG00000223799, ENSG00000223813, ENSG00000223935, ENSG00000224040, ENSG00000224043, ENSG00000224157, ENSG00000224167,
ENSG00000224311, ENSG00000224418, ENSG00000224441, ENSG00000224680, ENSG00000225039, ENSG00000225138, ENSG00000225173, ENSG00000225205, ENSG00000225264, ENSG00000225398, ENSG00000225422, ENSG00000225446, ENSG00000225675, ENSG00000225806, ENSG00000225850, ENSG00000225880, ENSG00000225975, ENSG00000225978, ENSG00000225979, ENSG00000225981, ENSG00000226200, ENSG00000226386, ENSG00000226419, ENSG00000226435, ENSG00000226445,
ENSG00000226803, ENSG00000226819, ENSG00000226856, ENSG00000226864, ENSG00000226954, ENSG00000226964, ENSG00000227014, ENSG00000227036, ENSG00000227110, ENSG00000227141, ENSG00000227195, ENSG00000227398, ENSG00000227438, ENSG00000227492, ENSG00000227543, ENSG00000227775, ENSG00000227799, ENSG00000227803, ENSG00000227946, ENSG00000227959, ENSG00000228015, ENSG00000228043, ENSG00000228175, ENSG00000228201, ENSG00000228265,
ENSG00000228274, ENSG00000228323, ENSG00000228327, ENSG00000228350, ENSG00000228485, ENSG00000228616, ENSG00000228624, ENSG00000228782, ENSG00000228791, ENSG00000228801, ENSG00000228956, ENSG00000229388, ENSG00000229539, ENSG00000229582, ENSG00000229590, ENSG00000229666, ENSG00000229715, ENSG00000229766, ENSG00000229782, ENSG00000229862, ENSG00000229931, ENSG00000229947, ENSG00000229970, ENSG00000230021, ENSG00000230084,
ENSG00000230091, ENSG00000230185, ENSG00000230216, ENSG00000230530, ENSG00000230555, ENSG00000230641, ENSG00000230658, ENSG00000230695, ENSG00000230910, ENSG00000230955, ENSG00000231160, ENSG00000231188, ENSG00000231441, ENSG00000231808, ENSG00000231856, ENSG00000231881, ENSG00000231909, ENSG00000231920, ENSG00000232065, ENSG00000232098, ENSG00000232104, ENSG00000232480, ENSG00000232504, ENSG00000232789, ENSG00000232912,
ENSG00000233058, ENSG00000233203, ENSG00000233225, ENSG00000233246, ENSG00000233255, ENSG00000233483, ENSG00000233509, ENSG00000233547, ENSG00000233639, ENSG00000233723, ENSG00000233797, ENSG00000233825, ENSG00000233871, ENSG00000234233, ENSG00000234336, ENSG00000234350, ENSG00000234509, ENSG00000234685, ENSG00000234688, ENSG00000234695, ENSG00000234775, ENSG00000235010, ENSG00000235013, ENSG00000235151, ENSG00000235159,
ENSG00000235214, ENSG00000235280, ENSG00000235501, ENSG00000235510, ENSG00000235910, ENSG00000236021, ENSG00000236153, ENSG00000236200, ENSG00000236269, ENSG00000236514, ENSG00000236519, ENSG00000236617, ENSG00000236894, ENSG00000237436, ENSG00000237517, ENSG00000237753, ENSG00000237854, ENSG00000237863, ENSG00000237879, ENSG00000237945, ENSG00000238045, ENSG00000238058, ENSG00000238290, ENSG00000239445, ENSG00000239523,
ENSG00000239881, ENSG00000239911, ENSG00000239969, ENSG00000239985, ENSG00000240063, ENSG00000240429, ENSG00000240790, ENSG00000240875, ENSG00000242073, ENSG00000242759, ENSG00000243024, ENSG00000243501, ENSG00000243766, ENSG00000244036, ENSG00000244239, ENSG00000244300, ENSG00000244513, ENSG00000244560, ENSG00000244573, ENSG00000244627, ENSG00000244649, ENSG00000244879, ENSG00000245281, ENSG00000245322, ENSG00000245526,
ENSG00000245552, ENSG00000245694, ENSG00000245750, ENSG00000245904, ENSG00000245958, ENSG00000246095, ENSG00000246323, ENSG00000246560, ENSG00000246596, ENSG00000246877, ENSG00000246889, ENSG00000247317, ENSG00000247735, ENSG00000248092, ENSG00000248121, ENSG00000248127, ENSG00000248275, ENSG00000248334, ENSG00000248587, ENSG00000248668, ENSG00000249085, ENSG00000249116, ENSG00000249141, ENSG00000249249, ENSG00000249421,
ENSG00000249494, ENSG00000249599, ENSG00000249650, ENSG00000249673, ENSG00000249740, ENSG00000249898, ENSG00000250159, ENSG00000250222, ENSG00000250385, ENSG00000250600, ENSG00000250622, ENSG00000250644, ENSG00000250654, ENSG00000250770, ENSG00000250938, ENSG00000251131, ENSG00000251396, ENSG00000251405, ENSG00000251450, ENSG00000251569, ENSG00000251604, ENSG00000251670, ENSG00000252139, ENSG00000252211, ENSG00000253133,
ENSG00000253320, ENSG00000253390, ENSG00000253395, ENSG00000253477, ENSG00000253549, ENSG00000253552, ENSG00000253553, ENSG00000253582, ENSG00000253618, ENSG00000253669, ENSG00000253695, ENSG00000253720, ENSG00000254027, ENSG00000254271, ENSG00000254333, ENSG00000254348, ENSG00000254483, ENSG00000254553, ENSG00000254610, ENSG00000254635, ENSG00000254779, ENSG00000254791, ENSG00000254854, ENSG00000255073, ENSG00000255104,
ENSG00000255136, ENSG00000255198, ENSG00000255234, ENSG00000255236, ENSG00000255439, ENSG00000255513, ENSG00000255517, ENSG00000255568, ENSG00000255663, ENSG00000255835, ENSG00000255864, ENSG00000255872, ENSG00000255921, ENSG00000255966, ENSG00000255992, ENSG00000256028, ENSG00000256030, ENSG00000256073, ENSG00000256248, ENSG00000256500, ENSG00000256566, ENSG00000256591, ENSG00000256594, ENSG00000256825, ENSG00000257135,
ENSG00000257252, ENSG00000257303, ENSG00000257319, ENSG00000257327, ENSG00000257433, ENSG00000257545, ENSG00000257622, ENSG00000257718, ENSG00000257839, ENSG00000257921, ENSG00000258017, ENSG00000258048, ENSG00000258101, ENSG00000258186, ENSG00000258256, ENSG00000258285, ENSG00000258384, ENSG00000258457, ENSG00000258539, ENSG00000258569, ENSG00000258633, ENSG00000258653, ENSG00000258655, ENSG00000258658, ENSG00000258741,
ENSG00000258748, ENSG00000258777, ENSG00000258881, ENSG00000258957, ENSG00000258982, ENSG00000259059, ENSG00000259060, ENSG00000259066, ENSG00000259115, ENSG00000259132, ENSG00000259164, ENSG00000259171, ENSG00000259215, ENSG00000259251, ENSG00000259319, ENSG00000259347, ENSG00000259363, ENSG00000259404, ENSG00000259424, ENSG00000259577, ENSG00000259595, ENSG00000259609, ENSG00000259685, ENSG00000259784, ENSG00000259788,
ENSG00000259843, ENSG00000259863, ENSG00000259867, ENSG00000259943, ENSG00000259984, ENSG00000260000, ENSG00000260007, ENSG00000260018, ENSG00000260081, ENSG00000260093, ENSG00000260148, ENSG00000260213, ENSG00000260281, ENSG00000260285, ENSG00000260352, ENSG00000260411, ENSG00000260430, ENSG00000260475, ENSG00000260493, ENSG00000260519, ENSG00000260526, ENSG00000260565, ENSG00000260572, ENSG00000260608, ENSG00000260641,
ENSG00000260714, ENSG00000260742, ENSG00000260774, ENSG00000260778, ENSG00000260874, ENSG00000260927, ENSG00000260992, ENSG00000261029, ENSG00000261071, ENSG00000261202, ENSG00000261220, ENSG00000261423, ENSG00000261427, ENSG00000261431, ENSG00000261459, ENSG00000261485, ENSG00000261514, ENSG00000261553, ENSG00000261559, ENSG00000261575, ENSG00000261595, ENSG00000261717, ENSG00000262304, ENSG00000262481, ENSG00000262660,
ENSG00000263020, ENSG00000263063, ENSG00000263212, ENSG00000263293, ENSG00000263620, ENSG00000263627, ENSG00000263809, ENSG00000263884, ENSG00000263917, ENSG00000264070, ENSG00000264148, ENSG00000264187, ENSG00000264300, ENSG00000264538, ENSG00000264545, ENSG00000264589, ENSG00000264860, ENSG00000265008, ENSG00000265028, ENSG00000265257, ENSG00000265888, ENSG00000266036, ENSG00000266202, ENSG00000266441, ENSG00000266824,
ENSG00000266865, ENSG00000266904, ENSG00000266929, ENSG00000266969, ENSG00000267059, ENSG00000267120, ENSG00000267121, ENSG00000267140, ENSG00000267188, ENSG00000267239, ENSG00000267261, ENSG00000267280, ENSG00000267299, ENSG00000267314, ENSG00000267322, ENSG00000267334, ENSG00000267395, ENSG00000267475, ENSG00000267552, ENSG00000267598, ENSG00000267642, ENSG00000267676, ENSG00000267699, ENSG00000267737, ENSG00000267740,
ENSG00000267750, ENSG00000267751, ENSG00000267778, ENSG00000267799, ENSG00000267858, ENSG00000267905, ENSG00000268133, ENSG00000268173, ENSG00000268186, ENSG00000268230, ENSG00000268364, ENSG00000268643, ENSG00000268790, ENSG00000268858, ENSG00000268870, ENSG00000269038, ENSG00000269139, ENSG00000269303, ENSG00000269388, ENSG00000269800, ENSG00000269859, ENSG00000269961, ENSG00000270299, ENSG00000270344, ENSG00000270412,
ENSG00000270419, ENSG00000270504, ENSG00000270604, ENSG00000270607, ENSG00000270761, ENSG00000270876, ENSG00000271099, ENSG00000271119, ENSG00000271192, ENSG00000271200, ENSG00000271335, ENSG00000271380, ENSG00000271443, ENSG00000271576, ENSG00000271707, ENSG00000271784, ENSG00000271855, ENSG00000271857, ENSG00000271888, ENSG00000271938, ENSG00000271949, ENSG00000272057, ENSG00000272081, ENSG00000272086, ENSG00000272139,
ENSG00000272145, ENSG00000272146, ENSG00000272162, ENSG00000272172, ENSG00000272192, ENSG00000272195, ENSG00000272205, ENSG00000272277, ENSG00000272297, ENSG00000272384, ENSG00000272410, ENSG00000272438, ENSG00000272459, ENSG00000272502, ENSG00000272523, ENSG00000272524, ENSG00000272556, ENSG00000272562, ENSG00000272645, ENSG00000272657, ENSG00000272677, ENSG00000272710, ENSG00000272741, ENSG00000272752, ENSG00000272762,
ENSG00000272853, ENSG00000272888, ENSG00000272894, ENSG00000272916, ENSG00000272933, ENSG00000272969, ENSG00000272980, ENSG00000273004, ENSG00000273015, ENSG00000273025, ENSG00000273084, ENSG00000273129, ENSG00000273154, ENSG00000273155, ENSG00000273184, ENSG00000273217, ENSG00000273249, ENSG00000273340, ENSG00000273341, ENSG00000273345, ENSG00000273432, ENSG00000273674, ENSG00000273734, ENSG00000273961, ENSG00000274086,
ENSG00000274269, ENSG00000274322, ENSG00000274430, ENSG00000274760, ENSG00000274798, ENSG00000274874, ENSG00000274915, ENSG00000274922, ENSG00000275038, ENSG00000275198, ENSG00000275294, ENSG00000275468, ENSG00000275559, ENSG00000275613, ENSG00000275630, ENSG00000275645, ENSG00000275646, ENSG00000275693, ENSG00000276087, ENSG00000276089, ENSG00000276116, ENSG00000276141, ENSG00000276496, ENSG00000276528, ENSG00000276538,
ENSG00000276609, ENSG00000276771, ENSG00000276784, ENSG00000276805, ENSG00000277142, ENSG00000277460, ENSG00000277602, ENSG00000277830, ENSG00000278013, ENSG00000278050, ENSG00000278144, ENSG00000278334, ENSG00000278404, ENSG00000278905, ENSG00000278922, ENSG00000278934, ENSG00000278952, ENSG00000278966, ENSG00000278982, ENSG00000279048, ENSG00000279075, ENSG00000279114, ENSG00000279140, ENSG00000279212, ENSG00000279259,
ENSG00000279306, ENSG00000279369, ENSG00000279393, ENSG00000279422, ENSG00000279491, ENSG00000279539, ENSG00000279584, ENSG00000279605, ENSG00000279613, ENSG00000279673, ENSG00000279689, ENSG00000279692, ENSG00000279708, ENSG00000279742, ENSG00000279781, ENSG00000279799, ENSG00000279827, ENSG00000279840, ENSG00000279865, ENSG00000279877, ENSG00000279879, ENSG00000280040, ENSG00000280129, ENSG00000280132, ENSG00000280152,
ENSG00000280161, ENSG00000280186, ENSG00000280194, ENSG00000280211, ENSG00000280233, ENSG00000280303, ENSG00000280331, ENSG00000280414, ENSG00000280417, ENSG00000280426, ENSG00000280530, ENSG00000280571, ENSG00000280607, ENSG00000280890, ENSG00000280893, ENSG00000280916, ENSG00000280987, ENSG00000281010, ENSG00000281620, ENSG00000282527, ENSG00000282682, ENSG00000282827, ENSG00000282840, ENSG00000282996, ENSG00000283010,
ENSG00000283143, ENSG00000283151, ENSG00000283208, ENSG00000283224, ENSG00000283321, ENSG00000283332, ENSG00000283403, ENSG00000283411, ENSG00000283430, ENSG00000283515, ENSG00000283563, ENSG00000283590, ENSG00000283619, ENSG00000283635, ENTPD1-AS1, ENTPD2, ENTPD3-AS1, ENTPD4, ENTPD5, ENTPD7, ENTR1, ENTREP2, EOGT, EOLA1, EOLA1-DT,
EOMES, EP300, EP300-AS1, EP400, EP400P1, EPAS1, EPB41, EPB41L1, EPB41L2, EPB41L3, EPB41L4A, EPB41L4A-DT, EPB41L4B, EPC1, EPC1-AS1, EPCAM, EPCIP-AS1, EPDR1, EPHA10, EPHA2, EPHA3, EPHA4, EPHA5, EPHA5-AS1, EPHA8,
EPHB1, EPHB2, EPHB3, EPHB4, EPHB6, EPHX1, EPHX2, EPHX4, EPM2A, EPM2A-DT, EPN1, EPN2, EPOR, EPPK1, EPRS1, EPS8, EPS8L1, EPSTI1, ERBB2, ERBB3, ERBB4, ERBIN, ERC1, ERC2, ERCC6L,
EREG, ERF, ERFE, ERG, ERG28, ERI1, ERI2, ERI3, ERICH1, ERICH5, ERICH6, ERICH6-AS1, ERLEC1, ERLIN1, ERLIN2, ERMARD, ERMP1, ERN1, ERO1A, ERP29, ERRFI1, ERVK3-1, ESAM, ESAM-AS1, ESCO1,
ESCO2, ESPL1, ESPN, ESR1, ESR2, ESRP2, ESRRB, ESS2, ESYT1, ESYT2, ETAA1, ETFA, ETFBKMT, ETNK1, ETNK1-DT, ETNK2, ETNPPL, ETS1, ETS2, ETV2, ETV3, ETV4, ETV5, ETV6, EVA1A,
EVA1C, EVI5, EWSAT1, EWSR1, EXD2, EXD3, EXO1, EXOC2, EXOC3, EXOC4, EXOC5, EXOC6, EXOC8, EXOSC3, EXOSC6, EXOSC7, EXOSC8, EXOSC9, EXT1, EXT2, EXTL2, EXTL3, EXTL3-AS1, EYA2, EYA4,
EZH1, EZH2, EZR, F12, F2R, F2RL1, F3, F8, FA2H, FAAH, FAAP100, FAAP20, FAAP24, FABP5, FABP5P3, FADS1, FADS2, FADS3, FAF1, FAIM, FAM107B, FAM110B, FAM110C, FAM111B, FAM114A1,
FAM117B, FAM120A, FAM120AOS, FAM120B, FAM120C, FAM124A, FAM131A, FAM131B, FAM131B-AS2, FAM131C, FAM135A, FAM135A-AS1, FAM13A, FAM13C, FAM151B, FAM151B-DT, FAM162A, FAM167A, FAM168A, FAM168B, FAM169A, FAM169BP, FAM171A1, FAM171A2, FAM171B,
FAM174B, FAM174C, FAM181B, FAM184A, FAM184B, FAM193A, FAM193B, FAM20A, FAM20C, FAM217B, FAM219A, FAM219B, FAM220A, FAM221A, FAM222A, FAM227B, FAM228B, FAM234A, FAM234B, FAM241B, FAM24B, FAM3C, FAM43A, FAM47E, FAM50A,
FAM53A, FAM76A, FAM76B, FAM78B, FAM81A, FAM86B3P, FAM86DP, FAM86FP, FAM86HP, FAM86JP, FAM86KP, FAM91A1, FAN1, FANCA, FANCB, FANCE, FANCI, FANK1, FAR1, FAR2, FARP1, FARP2, FAS, FASN, FASTK,
FASTKD3, FASTKD4, FAT1, FAT4, FAU, FAXC, FBF1, FBH1, FBL, FBLN1, FBLN5, FBLN7, FBN1, FBN1-DT, FBN2, FBN3, FBRS, FBXL13, FBXL14, FBXL15, FBXL16, FBXL17, FBXL18, FBXL2, FBXL20,
FBXL3, FBXL4, FBXL5, FBXL6, FBXL7, FBXL8, FBXO10, FBXO15, FBXO17, FBXO21, FBXO22, FBXO25, FBXO27, FBXO30, FBXO31, FBXO32, FBXO33, FBXO34, FBXO34-AS1, FBXO36, FBXO4, FBXO42, FBXO45, FBXO46, FBXO5,
FBXO7, FBXO9, FBXW2, FBXW5, FBXW7, FBXW8, FCHO2, FCHSD2, FCRLB, FDFT1, FDPS, FDX2, FECH, FEM1B, FEN1, FENDRR, FER, FERMT1, FERMT2, FEZF1, FEZF1-AS1, FFAR4, FGD1, FGD5-AS1, FGD6,
FGF11, FGF12, FGF12-AS2, FGF13, FGF13-AS1, FGF19, FGF2, FGF20, FGF22, FGF5, FGF8, FGF9, FGFR1, FGFR1OP2, FGFR2, FGFR3, FGFR4, FGFRL1, FGGY, FHAD1, FHIP1A, FHIP1A-DT, FHIP1B, FHIP2A, FHL1,
FHL1P1, FHL2, FHL3, FHOD1, FHOD3, FIBCD1, FIBP, FICD, FIGN, FIGNL1, FILIP1L, FIP1L1, FITM2, FIZ1, FKBP10, FKBP15, FKBP1A, FKBP1B, FKBP2, FKBP4, FKBP9, FKRP, FLCN, FLG-AS1, FLI1,
FLII, FLJ16779, FLJ38576, FLNA, FLOT2, FLT1, FLT3, FLT4, FLVCR1, FLVCR1-DT, FLYWCH1, FLYWCH2, FMC1, FMC1-LUC7L2, FMN2, FMNL1, FMNL3, FMO5, FMR1, FMR1-AS1, FN3KRP, FNBP1L, FNBP4, FNDC1, FNDC1-AS1,
FNDC3A, FNDC3B, FNDC4, FNDC5, FNIP1, FNIP2, FNTA, FNTB, FOCAD-AS1, FOS, FOSB, FOSL1, FOSL2, FOXA1, FOXA2, FOXA3, FOXC1, FOXC2, FOXD1, FOXD3, FOXD3-AS1, FOXF1, FOXI3, FOXJ1, FOXJ2,
FOXJ3, FOXK1, FOXK2, FOXM1, FOXN3, FOXN3-AS1, FOXN4, FOXO1, FOXO1B, FOXO3, FOXP1, FOXP2, FOXP4, FOXP4-AS1, FOXQ1, FOXRED1, FOXRED2, FPGS, FRAS1, FRAT1, FRAT2, FRG1, FRG1-DT, FRG1HP, FRMD3,
FRMD4B, FRMD5, FRMD6-AS1, FRMD8, FRMPD1, FRS3, FSCN1, FSD1, FSD1L, FST, FSTL1, FSTL3, FSTL4, FTCDNL1, FTH1, FTSJ1, FUBP1, FUCA1, FUCA2, FUNDC2, FURIN, FUS, FUT4, FUT8, FUZ,
FXN, FXR2, FXYD6, FXYD6-FXYD2, FYCO1, FYTTD1, FZD3, FZD4, FZD4-DT, FZD5, FZD6, FZD8, FZD9, FZR1, G0S2, G2E3, G3BP1, G3BP2, G6PC3, G6PD, GAA, GAB1, GAB2, GABARAP, GABARAPL1,
GABBR1, GABBR2, GABPB1, GABRB3, GABRD, GAD1, GAD2, GADD45B, GADD45G, GADL1, GAK, GALE, GALK1, GALNS, GALNT1, GALNT10, GALNT11, GALNT12, GALNT13, GALNT14, GALNT16, GALNT18, GALNT2, GALNT4, GALNT7-DT,
GALR1, GALT, GAMT, GAN, GANAB, GAP43, GAPDH, GAREM1, GARRE1, GARS1, GART, GAS1, GAS2L1, GAS2L3, GAS6-DT, GAS7, GASK1A, GATA2, GATA4, GATA6, GATA6-AS1, GATAD2A, GATAD2B, GATC, GATD1,
GATD1-DT, GATM, GBA1, GBA1LP, GBX1, GBX2, GBX2-AS1, GCAT, GCC2-AS1, GCFC2, GCGR, GCH1, GCHFR, GCLC, GCLM, GCN1, GCNT1, GCOM1, GCSH, GDAP1, GDAP2, GDF10, GDI1, GDI2, GDNF,
GDPD5, GDPGP1, GEMIN4, GEMIN5, GEMIN6, GEMIN7, GEMIN8, GET1, GET4, GFER, GFI1, GFOD1, GFOD2, GFPT1, GFPT2, GFRA1, GFRA2, GFUS, GGA2, GGACT, GGCT, GGH, GGNBP2, GGPS1, GGT7,
GGTA1, GHR, GID4, GID8, GINM1, GINS2, GIPC2, GIPR, GIT1, GJA3, GJB2, GJC1, GJD2, GJD2-DT, GK, GK5, GKAP1, GLB1, GLB1L2, GLB1L3, GLCCI1, GLCE, GLDN, GLE1, GLI3,
GLI4, GLIPR2, GLIS3, GLOD4, GLRB, GLRX2, GLRX5, GLS2, GLT8D1, GLT8D2, GLTP, GLUD1, GLUL, GLYR1, GMCL1, GMDS, GMDS-DT, GMEB2, GMFG, GMIP, GMNC, GMNN, GMPPB, GMPR, GMPS,
GNA11, GNA12, GNA13, GNAI1, GNAI2, GNAL, GNAO1, GNAO1-DT, GNAQ, GNAS, GNAS-AS1, GNAZ, GNB1, GNB1-DT, GNB1L, GNB2, GNB4, GNB5, GNE, GNG5, GNG7, GNL1, GNL2, GNL3, GNMT,
GNPDA1, GNPNAT1, GNPTAB, GNPTG, GNS, GOLGA1, GOLGA3, GOLGA5, GOLGA7, GOLGA8A, GOLGA8B, GOLIM4, GOLM1, GOLPH3, GON4L, GON7, GOT1, GPAA1, GPAM, GPANK1, GPAT3, GPAT4, GPATCH8, GPBP1, GPC1,
GPC1-AS1, GPC2, GPC3, GPC4, GPCPD1, GPD1L, GPD2, GPHN, GPI, GPM6A, GPR12, GPR137, GPR137B, GPR137C, GPR146, GPR153, GPR157, GPR158, GPR160, GPR161, GPR176, GPR176-DT, GPR3, GPR37, GPR6,
GPR63, GPR83, GPRC5A, GPRC5B, GPRC5C, GPRIN1, GPS1, GPSM2, GPSM3, GPT2, GPX4, GRAMD1A, GRAMD1B, GRAMD1C, GRAMD2B, GRAMD4, GRB10, GRB14, GREM2, GRHL1, GRHPR, GRIA2, GRID1, GRID2, GRID2IP,
GRIK3, GRIK4, GRIN2A, GRIN2B, GRIN3B, GRINA, GRK2, GRK3, GRK3-AS1, GRK4, GRK5, GRK6, GRM8, GRP, GRPEL1, GRPEL2, GRSF1, GRTP1, GS1-24F4.2, GSAP, GSDME, GSE1, GSEC, GSG1L, GSK3A,
GSK3B-DT, GSKIP, GSPT1, GSR, GSTP1, GSX1, GTF2A1, GTF2A1-AS1, GTF2E2, GTF2H3, GTF2H4, GTF2H5, GTF2I, GTF2IP12, GTF2IRD1, GTF2IRD2B, GTF3A, GTF3C2, GTF3C2-AS2, GTF3C4, GTF3C5, GTPBP1, GTPBP2, GTPBP3, GTPBP4,
GTPBP6, GTPBP8, GTSE1-DT, GUCD1, GUCY1A1, GUCY1A2, GUF1, GUK1, GULP1, GUSBP11, GUSBP2, GVQW3, GXYLT1, GYG1, GZF1, H1-10, H1-4, H1-9P, H2AC12, H2AC20, H2AC21, H2AC25, H2AC4, H2AX, H2AZ2,
H2AZ2-DT, H2BC12, H2BC21, H2BC26, H2BC6, H3-3A, H3-3B, H4C2, HAAO, HABP4, HACD1, HACD2, HACD3, HACE1, HACL2, HADH, HAGH, HAGHL, HAGLR, HAND2, HAND2-AS1, HAPLN1, HAPSTR1, HAPSTR2, HAR1B,
HARBI1, HAS3, HASPIN, HAT1, HAUS2, HAUS3, HAUS4, HAUS5, HAUS5-DT, HAUS8, HBA1, HBEGF, HBQ1, HCFC1, HCFC1R1, HCFC2, HCG18, HCG9, HCN2, HCN3, HCRTR1, HDAC10, HDAC2, HDAC3, HDAC4,
HDAC4-AS1, HDAC5, HDAC6, HDAC7, HDAC9, HDGFL3, HDHD2, HDHD3, HDHD5, HDHD5-AS1, HDIP1, HDLBP, HEATR5A, HEATR5A-DT, HEBP1, HEBP2, HECA, HECTD2, HECW1, HECW2, HELZ, HEMK2, HERC2P2, HERC3, HERC5,
HERPUD1, HERPUD2, HERPUD2-AS1, HES1, HES2, HES4, HES6, HEXB, HEXD, HEY1, HEY2, HGH1, HGS, HGSNAT, HHAT, HHEX, HHIP, HHIP-AS1, HIBADH, HIBCH, HIC1, HIF1A, HIF1A-AS3, HIGD1A, HILPDA,
HILPDA-AS1, HINFP, HINT1, HINT2, HINT3, HIP1, HIP1R, HIPK1, HIPK1-AS1, HIPK2, HIPK3, HIRA, HIRIP3, HIST1H3B, HIVEP1, HIVEP2, HK1, HK2, HK2-DT, HLA-DMA, HLA-F-AS1, HLCS, HLCS-AS1, HLF, HLTF,
HM13, HM13-AS1, HMCES, HMCN2, HMG20A, HMG20B, HMGA1, HMGA2, HMGB1, HMGB3, HMGB3P22, HMGCLL1, HMGCR, HMGN1, HMGN2, HMGN3, HMGN4, HMGXB4, HMMR, HMOX1, HMOX2, HMX1, HMX2, HMX3, HNF4G,
HNRNPA0, HNRNPA2B1, HNRNPA3, HNRNPAB, HNRNPD, HNRNPDL, HNRNPF, HNRNPH3, HNRNPL, HNRNPLL, HNRNPM, HNRNPR, HNRNPU, HNRNPUL1, HNRNPUL2, HNRNPUL2-BSCL2, HOMER1, HOMER2, HOMER3, HOOK1, HOOK2, HOOK3, HOTAIRM1, HOXA1, HOXA10,
HOXA11, HOXA11-AS, HOXA13, HOXA4, HOXA5, HOXA6, HOXA7, HOXA9, HOXB-AS1, HOXB2, HOXB5, HOXC-AS1, HOXC9, HOXD1, HOXD11, HOXD13, HOXD3, HOXD8, HP1BP3, HPCAL1, HPCAL4, HPF1, HPGD, HPS1, HPS3,
HPS4, HPS6, HPSE, HRAS, HRH1, HRH2, HRK, HS1BP3, HS2ST1, HS3ST2, HS3ST3A1, HS3ST5, HS6ST1, HS6ST3, HSBP1, HSD11B1-AS1, HSD11B1L, HSD11B2, HSD17B1-AS1, HSD17B14, HSD17B4, HSD17B6, HSDL1, HSDL2, HSF1,
HSF2, HSF2BP, HSP90AA1, HSP90AB1, HSPA12A, HSPA14, HSPA2, HSPA2-AS1, HSPA4L, HSPA6, HSPA8, HSPA9, HSPB6, HSPD1, HSPE1, HSPE1-MOB4, HSPG2, HTATIP2, HTATSF1, HTR1B, HTR5A, HTR6, HTR7, HTR7P1, HTRA1,
HTRA2, HTRA3, HUNK, HUS1, HYAL2, HYAL3, HYI, HYI-AS1, HYOU1, IAH1, IARS1, IBA57, IBA57-DT, ICAM4-AS1, ICAM5, ICE1, ICE2, ICMT, ICMT-DT, ID2, ID2-AS1, ID3, ID4, IDE, IDH1,
IDH2, IDH3A, IDH3G, IDI1, IDNK, IDS, IDUA, IER2, IER5, IER5L, IFFO2, IFI27L1, IFNAR1, IFNAR2, IFNGR2, IFNLR1, IFRD1, IFRD2, IFT140, IFT20, IFT22, IFT25, IFT38, IFT54, IFT70B,
IFT81, IFT88, IGDCC4, IGF2, IGF2-AS, IGF2BP1, IGF2BP2, IGF2BP3, IGF2R, IGFBP2, IGFBP3, IGFBP6, IGFBP7, IGFBPL1, IGFL4, IGFLR1, IGSF11, IGSF3, IGSF9B, IHH, IKBIP, IKBKB, IKBKB-DT, IKBKG, IKZF1,
IKZF2, IKZF3, IL10RA, IL10RB, IL12A-AS1, IL12RB2, IL15RA, IL17D, IL17RA, IL17RB, IL17RD, IL18R1, IL1R1, IL1RAP, IL20RA, IL4I1, IL4R, IL5, IL5RA, IL6R, IL6ST, IL6ST-DT, ILDR2, ILF3, ILF3-DT,
ILK, ILKAP, IMMP2L, IMMT, IMP4, IMPA1, IMPACT, IMPDH1, IMPDH2, INCA1, ING1, ING2, ING2-DT, ING3, ING5, INHA, INHBB, INKA1, INKA2, INKA2-AS1, INO80C, INO80E, INPP1, INPP4B, INPP5A,
INPP5E, INPP5F, INPP5K, INPPL1, INSIG1, INSIG1-DT, INSIG2, INSM1, INSM2, INSR, INSYN1, INSYN2A, INTS1, INTS11, INTS12, INTS13, INTS14, INTS15, INTS5, INTS6, INTS6-AS1, INTS6L, INTS6L-AS1, INTU, IPMK,
IPO11, IPO13, IPO5, IPO7, IPO8, IPO9, IPO9-AS1, IQANK1, IQCC, IQCE, IQCH, IQCH-AS1, IQCK, IQGAP1, IQGAP2, IQSEC1, IRAG1-AS1, IRAK1, IRF1, IRF2, IRF2-DT, IRF2BP2, IRF3, IRF4, IRF5,
IRF8, IRGQ, IRS1, IRS2, IRX3, IRX4, IRX5, ISCA1, ISCU, ISG15, ISG20L2, ISL1, ISL1-DT, ISL2, ISLR2, ISM1, ISM2, ISOC1, IST1, ISYNA1, ITCH, ITFG2-AS1, ITGA2, ITGA3, ITGA4
